microRNA set: positive regulation of platelet-derived growth factor receptor signaling pathway (GO:0010641)
Species: Homo sapiens
Database: miEAA, GO Annotations mature

microRNAs (1):
hsa-miR-296-5p
